8-oxo-GDP phosphatase activity
Homo sapiens, Gene Ontology annotations

Catalysis of the reaction 8-oxo-GDP + H2O = 8-oxo-GMP + phosphate.

Identifier: GO:0044716
Parent terms: is a nucleoside diphosphate phosphatase activity
Aspect: molecular function
Evidence codes: EXP inferred from experiment; IBA biological aspect of ancestor; IDA direct assay; IEA electronic annotation

Genes annotated directly (1):
- NUDT18 (nudix hydrolase 18): enables, EXP PMID:22556419; IDA PMID:22556419; IBA; IEA
